increased size of the utricle
Xenopus laevis, Xenbase phenotype annotations

An increase in the size of the utricle.

Identifier: XPO:0130006
Synonyms: enlarged utricle

Genes whose perturbation gives this phenotype (2):
- six1.L (SIX homeobox 1 L homeolog): mRNA injection PMID:31980437
- six1.S (SIX homeobox 1 S homeolog): mRNA injection PMID:31980437
